negative regulation of monocyte activation
Sus scrofa, Gene Ontology annotations

Any process that stops, prevents or reduces the frequency, rate or extent of monocyte activation.

Identifier: GO:0150102
Synonyms: repression of monocyte activation
Parent terms: is a negative regulation of leukocyte activation
Regulates: negatively regulates monocyte activation
Aspect: biological process
Evidence codes: IEA electronic annotation

Genes annotated directly (1):
- FN1 (fibronectin 1): involved in, IEA
